Organism: Mus musculus
Source: CellMarker 2.0
Tissue: Lung
Condition: normal

Marker genes (36):
- 6820408C15Rik (RIKEN cDNA 6820408C15 gene): single-cell sequencing (PMID 24739965)
- Ccdc39 (coiled-coil domain containing 39): single-cell sequencing (PMID 24739965)
- Ccdc40 (coiled-coil domain containing 40): single-cell sequencing (PMID 24739965)
- Cfap126 (cilia and flagella associated protein 126): reported as Fltp; single-cell sequencing (PMID 24739965)
- Cfap144 (cilia and flagella associated protein 144): experiment (PMID 35417699)
- Cfap263 (cilia and flagella associated protein 263): single-cell sequencing (PMID 24739965)
- Cfap299 (cilia and flagella associated protein 299): reported as 1700007G11Rik; single-cell sequencing (PMID 24739965)
- Cfap45 (cilia and flagella associated protein 45): reported as Ccdc19; single-cell sequencing (PMID 24739965)
- Cfap52 (cilia and flagella associated protein 52): reported as Wdr16; single-cell sequencing (PMID 24739965)
- Cfap70 (cilia and flagella associated protein 70): reported as Ttc18; single-cell sequencing (PMID 24739965)
- Deup1 (deuterosome assembly protein 1): reported as Ccdc67; single-cell sequencing (PMID 24739965)
- Dnaaf1 (dynein, axonemal assembly factor 1): experiment (PMID 30604742)
- Dnah3 (dynein, axonemal, heavy chain 3): experiment (PMID 30604742)
- Dnai2 (dynein axonemal intermediate chain 2): reported as Dnaic2; experiment (PMID 30604742)
- Dnali1 (dynein, axonemal, light intermediate polypeptide 1): experiment (PMID 30604742)
- Dnph1 (2'-deoxynucleoside 5'-phosphate N-hydrolase 1): single-cell sequencing (PMID 24739965)
- Efhc1 (EF-hand domain (C-terminal) containing 1): single-cell sequencing (PMID 24739965)
- Enkur (enkurin, TRPC channel interacting protein): single-cell sequencing (PMID 24739965)
- Fank1 (fibronectin type 3 and ankyrin repeat domains 1): single-cell sequencing (PMID 24739965)
- Foxj1 (forkhead box J1): experiment (PMID 34586063)
- Hs6st2 (heparan sulfate 6-O-sulfotransferase 2): single-cell sequencing (PMID 24739965)
- Ift54 (intraflagellar transport 54): single-cell sequencing (PMID 24739965)
- Kif9 (kinesin family member 9): single-cell sequencing (PMID 24739965)
- Lrrc23 (leucine rich repeat containing 23): single-cell sequencing (PMID 24739965)
- Lrrc36 (leucine rich repeat containing 36): single-cell sequencing (PMID 24739965)
- Lrrc74b (leucine rich repeat containing 74B): reported as 4930451C15Rik; single-cell sequencing (PMID 24739965)
- Lrriq1 (leucine-rich repeats and IQ motif containing 1): single-cell sequencing (PMID 24739965)
- Mcidas (multiciliate differentiation and DNA synthesis associated cell cycle protein): single-cell sequencing (PMID 24739965)
- Mlf1 (myeloid leukemia factor 1): single-cell sequencing (PMID 24739965)
- Ncs1 (neuronal calcium sensor 1): single-cell sequencing (PMID 24739965)
- Sox2 (SRY (sex determining region Y)-box 2): experiment (PMID 33599610)
- Spag17 (sperm associated antigen 17): single-cell sequencing (PMID 24739965)
- Spmip6 (sperm microtubule inner protein 6): single-cell sequencing (PMID 24739965)
- Stk33 (serine/threonine kinase 33): single-cell sequencing (PMID 24739965)
- Tekt4 (tektin 4): single-cell sequencing (PMID 24739965)
- Tmem212 (transmembrane protein 212): experiment (PMID 35417699)

Cell type: Ciliated cell, Lung
Cell Ontology: CL:0000064
Papers: Reconstructing lineage hierarchies of the distal lung epithelium using single-cell RNA-seq. Nature 2014 (PMID 24739965) | Single cell RNA analysis identifies cellular heterogeneity and adaptive responses of the lung at birth. Nature communications 2019 (PMID 30604742) | Short-term exposure to intermittent hypoxia leads to changes in gene expression seen in chronic pulmonary disease. eLife 2021 (PMID 33599610) | An unsupervised method for physical cell interaction profiling of complex tissues. Nature methods 2021 (PMID 34253926) | Differentiation of mouse fetal lung alveolar progenitors in serum-free organotypic cultures. eLife 2021 (PMID 34586063) | Progenitor potential of lung epithelial organoid cells in a transplantation model. Cell reports 2022 (PMID 35417699)
